# positive regulation of axon guidance

Organism: Macaca mulatta
Source: Gene Ontology annotations
Aspect: biological process
Evidence codes: IEA electronic annotation

Any process that activates or increases the frequency, rate or extent of axon guidance.

Genes annotated directly (1):
- TUBB2B: involved in, IEA

Further genes annotated to more specific terms (1):
ATOH7

Identifier: GO:1902669
Synonyms: positive regulation of axon pathfinding; up regulation of axon guidance; up regulation of axon pathfinding; up-regulation of axon guidance; up-regulation of axon pathfinding; upregulation of axon guidance
Parent terms: is a positive regulation of neuron projection development; is a regulation of axon guidance
Regulates: positively regulates axon guidance
Child terms with annotated genes: positive regulation of retinal ganglion cell axon guidance (1)
